Organism: Gallus gallus
Source: Gene Ontology annotations
Aspect: biological process
Evidence codes: IEA electronic annotation

Genes annotated directly (2):
- PKHD1 (polycystic kidney and hepatic disease 1 (autosomal recessive)): involved in, IEA
- YAP1 (Yes associated protein 1): involved in, IEA

Further genes annotated to more specific terms (3):
- PRKAA2 (protein kinase AMP-activated catalytic subunit alpha 2)
- NEUROD1 (neuronal differentiation 1)
- WFS1 (wolframin ER transmembrane glycoprotein)

GO term: negative regulation of epithelial cell apoptotic process
Any process that stops, prevents or reduces the frequency, rate or extent of epithelial cell apoptotic process.
Identifier: GO:1904036
Synonyms: down regulation of epithelial cell apoptotic process; down regulation of epitheliocyte apoptotic process; down-regulation of epithelial cell apoptotic process; down-regulation of epitheliocyte apoptotic process; downregulation of epithelial cell apoptotic process; downregulation of epitheliocyte apoptotic process
Parent terms: is a negative regulation of apoptotic process; is a regulation of epithelial cell apoptotic process
Regulates: negatively regulates epithelial cell apoptotic process
Child terms with annotated genes: negative regulation of hepatocyte apoptotic process (1); negative regulation of type B pancreatic cell apoptotic process (2)
